# abnormality of the eyelid

Organism: Homo sapiens
Source: Harmonizome dataset HPO Gene-Disease Associations
Set type: phenotype
Association: gene-phenotype associations by mapping disease genes to disease phenotypes
Measurement: association by data aggregation

An abnormality of the eyelids. (Human Phenotype Ontology, HP_0000492)

Genes (556):
A2ML1, ABAT, ABCA1, ABCA12, ABCC9, ABCD3, ABHD5, ACOX1, ACSL4, ACTB, ACTG1, ADAM17, ADAMTS18, ADAMTS2, ADAMTSL2, ADAR, ADNP, AFF2, AHDC1, AHI1, AIP, AKT1, AKT3, ALDOA, ALG3,
ALOX12B, ALOXE3, ALX1, ALX3, ALX4, AMACR, AMER1, AMMECR1, ANK1, ANKH, ANKRD11, ANO3, ANTXR1, AP1S1, AP3B1, AP4E1, APCDD1, APOB, APOE, ARID1A, ARID1B, ARL6, ARVCF, ASCL1, ASPH,
ASXL1, ATP6V0A2, ATP7A, ATR, ATRIP, ATRX, B3GALT6, B3GAT3, B3GLCT, B4GALT7, BANF1, BAZ1B, BBIP1, BBS1, BBS10, BBS12, BBS2, BBS4, BBS5, BBS7, BBS9, BCOR, BCR, BCS1L, BDNF,
BLNK, BMP1, BMP2, BMP4, BMPER, BRAF, BRCA2, BRIP1, BUB1, BUB1B, BUB3, C12orf57, C2CD3, CAMKMT, CAMTA1, CANT1, CASK, CBL, CCBE1, CCDC22, CCND2, CCNQ, CD79A, CD79B, CD96,
CDH3, CEP152, CEP290, CEP57, CERS3, CHD7, CHL1, CHN1, CHRNA1, CHRNA7, CHRND, CHRNG, CHST14, CLDN1, CLIP2, CLP1, CNTN4, COL11A1, COL11A2, COL18A1, COL1A1, COL3A1, COL5A1, COL5A2, COL7A1,
COLEC11, COMT, CP, CPAP, CRBN, CREBBP, CRKL, CTDP1, CTNND2, CUL4B, CYP27A1, CYP4F22, DCHS1, DDB2, DDHD2, DDX11, DHCR24, DHCR7, DHODH, DIS3L2, DKC1, DLG3, DNMT3A, DNMT3B, DOCK7,
DOK7, DOLK, DPM1, DSC3, DSE, DSG4, DSP, DUX4, DYNC1H1, DYNC2H1, DYNC2I1, DYNC2I2, EBP, EDA, EDAR, EDN3, EDNRB, EFEMP2, EFNB1, EFTUD2, EHMT1, EIF2AK3, ELN, EP300, EPHX1,
EPHX2, ERCC1, ERCC2, ERCC4, ERCC6, ERF, ESCO2, ETFA, ETFB, ETFDH, EZH2, FAM111A, FAM20C, FANCA, FANCB, FANCC, FANCD2, FANCE, FANCF, FANCG, FANCI, FANCL, FANCM, FAT4, FBN1,
FBXL4, FERMT1, FGD1, FGF10, FGF20, FGF3, FGF5, FGFR1, FGFR2, FGFR3, FIG4, FLII, FLNA, FNBP4, FOXC1, FOXC2, FOXG1, FOXL2, FRAS1, FREM1, FREM2, FRG1, FTL, GABRD, GATA1,
GATA2, GATA4, GBA1, GDNF, GJA1, GJB2, GJB6, GLI3, GNE, GNPTAB, GP1BB, GPC3, GPC4, GPC6, GRIP1, GSC, GTF2I, GTF2IRD1, HBA1, HBA2, HBB, HDAC4, HDAC8, HHAT, HIC1,
HIRA, HLA-B, HR, HRAS, HSD17B4, HSPG2, IFIH1, IFT122, IFT27, IFT43, IFT80, IGBP1, IGHM, IGLL1, IL1RAPL1, INPP5E, IRF6, ITGA6, ITGA8, ITGB4, JAG1, KANSL1, KAT6B, KCNAB2, KCNE5,
KCNJ2, KCNJ8, KCTD1, KDM5C, KDM6A, KIF11, KIF7, KIFBP, KMT2A, KMT2D, KPTN, KRAS, KRT85, LDLR, LETM1, LIFR, LIG4, LIMK1, LIPH, LIPN, LMBRD1, LMNA, LPAR6, LPL, LRP2,
LRP4, LRRC8A, LZTFL1, MAFB, MAN1B1, MAN2B1, MAP2K1, MAP2K2, MAPK1, MAPT, MASP1, MBTPS2, MCPH1, MECP2, MED12, MEF2C, MEGF8, MGAT2, MID1, MITF, MKKS, MKS1, MLPH, MMP1, MOGS,
MPC1, MPLKIP, MPST, MVK, MYCN, MYH3, NAA10, NBAS, NBN, NDN, NECTIN1, NECTIN4, NELFA, NF1, NFIX, NIPAL4, NIPBL, NOP10, NOTCH2, NPHP1, NRAS, NSD1, NSD2, NSDHL, NSUN2,
OCRL, OFD1, ORC1, PAFAH1B1, PALB2, PANK2, PARK7, PAX3, PCNT, PDE4D, PDHX, PEX1, PEX10, PEX11B, PEX12, PEX13, PEX14, PEX16, PEX19, PEX2, PEX26, PEX3, PEX5, PEX6, PEX7,
PGAP3, PHF6, PHGDH, PHOX2B, PIEZO2, PIGA, PIGL, PIGN, PIGO, PIGV, PIK3CA, PIK3R1, PIK3R2, PITX2, PKP1, PLCD1, PLOD1, PNPLA1, POLH, POLR1C, POLR1D, PPM1B, PQBP1, PRDM16, PREPL,
PRKAR1A, PRRX1, PTCH1, PTEN, PTPN11, PTPN22, PUS1, PYCR1, QARS, RAB18, RAB23, RAB3GAP2, RAB40AL, RAD21, RAD51C, RAF1, RAI1, RAPSN, RAX, RB1, RBBP8, RBM10, RBPJ, RECQL4, RET,
RFC2, RIN2, RIPK4, RIT1, RMRP, RNASEH2A, RNASEH2B, RNASEH2C, RNF135, RNU4ATAC, ROR2, RPL21, RPL26, RPS19, RPS6KA3, SALL1, SALL4, SAMHD1, SAT1, SATB2, SC5D, SCARF2, SCN4A, SDCCAG8, SEMA3E,
SEMA5A, SEPTIN9, SETD5, SF3B4, SH3PXD2B, SHANK3, SHOC2, SIM1, SKI, SKIC3, SLC16A2, SLC17A5, SLC2A10, SLC39A13, SLC3A1, SLCO5A1, SLX4, SMAD4, SMARCA2, SMARCA4, SMARCB1, SMARCE1, SMC1A, SMC3, SMCHD1,
SMOC1, SNAI2, SNAP29, SNRPE, SNRPN, SOS1, SOX10, SOX11, SOX18, SOX9, SPRED1, SRCAP, ST14, STAC3, STRA6, SULF1, SYNJ1, SZT2, TBL2, TBX1, TBX15, TBX2, TBX22, TBX4, TBX6,
TCF3, TCF4, TCOF1, TCTN3, TFAP2A, TFAP2B, TGFB2, TGM1, THOC6, TMCO1, TMEM237, TNNI2, TNNT3, TNXB, TOR1A, TP63, TPM2, TRAF3IP2, TREX1, TRIM32, TTC8, TTPA, TUBGCP6, TWIST2, UBE2A,
UBE3B, UFD1, UMPS, UQCC2, UROS, USB1, VIPAS39, VPS13B, VPS33B, WASHC5, WDPCP, WDR19, WDR35, WNT10A, WNT5A, WNT7A, XPA, XPC, XYLT1, YARS2, YWHAE, ZBTB18, ZBTB20, ZBTB24, ZC4H2,
ZDHHC15, ZEB2, ZIC2, ZMPSTE24, ZNF469, ZSWIM6

Link: http://compbio.charite.de/hpoweb/showterm?id=HP:0000492
